phenylalanine-tRNA ligase activity
Canis lupus familiaris, Gene Ontology annotations

Catalysis of the reaction: ATP + L-phenylalanine + tRNA(Phe) = AMP + diphosphate + L-phenylalanyl-tRNA(Phe).

Identifier: GO:0004826
Synonyms: phenylalanyl-tRNA synthetase activity
Parent terms: is a aminoacyl-tRNA ligase activity
Aspect: molecular function
Evidence codes: IBA biological aspect of ancestor; IEA electronic annotation

Genes annotated directly (1):
- LOC119881735 (phenylalanine--tRNA ligase beta subunit): contributes to, IBA | enables, IEA

Genes annotated directly: enables, IEA (5):
LRRC47, FARS2, A0A8I3RZY9, FARSA, A0A8I3NA09
